Compound: imetit
Species: Homo sapiens
Database: DSigDB
Evidence: PubChem bioassay activity

Targets (4):
- CYP2D6 (cytochrome P450 family 2 subfamily D member 6 (gene/pseudogene)): Potency 6.3096 uM; Potency 25.1189 uM
- CYP3A4 (cytochrome P450 family 3 subfamily A member 4): Potency 15.8489 uM
- EHMT2 (euchromatic histone lysine methyltransferase 2): Potency 7.5193 uM
- THPO (thrombopoietin): Potency 0.7943 uM
